Gene set: basic
Species: Homo sapiens
Database: Harmonizome dataset GeneRIF Biological Term Annotations
Set type: biological term
Association: gene-biological term associations from literature-supported statements describing functions of genes
Measurement: association by literature curation

Genes (345):
ABCB1, ABCC1, ABCE1, ABCG2, ACADVL, ACTA1, ADAT2, ADORA2A, AFM, AGER, AGT, AKT1, AKT2, ALB, ALOX5, ALX4, ANG, ANKS1B, AP2M1, APEX1, APOBEC3C, APOE, APP, AQP1, ATAT1,
ATR, B4GALT7, BACE1, BCL2L1, BGLAP, BHLHE40, BMP4, BPIFA1, BPY2, BRAF, C1QTNF3, CA9, CAMP, CASK, CASP14, CCL21, CCL5, CCN2, CD247, CD300A, CD38, CD3D, CD3E, CD3G, CD4,
CD44, CDC42, CDH1, CDH2, CDKN1A, CDKN1B, CDKN2A, CDX2, CEBPE, CFLAR, CFTR, CHGA, CHP2, CHRNA4, CLCA1, CLCA4, CLDN1, CLDN4, COL18A1, COL1A1, CPB2, CPLX1, CREB1, CRTC1, CRYAA,
CRYAB, CST3, CTSB, CTSG, CTSK, CUL1, CUL3, CXCL12, CXCL16, CXCR4, CYP11A1, CYP2D6, DAPK1, DAZ1, DFFA, DGKB, DGKQ, DLL4, DLX6, DMD, DPP4, DRD1, DRD2, EDN1, EFNB2,
EGF, EGFR, EIF4G1, EMD, F10, F11, F11R, F2, F8, FADD, FEN1, FGF2, FGFR1, FGFR2, FGFR3, FGFR4, FKBP3, FLG, FMOD, FMR1, FOS, FOXE1, FURIN, GAD1, GAD2,
GAS2L1, GAS6, GATA1, GCH1, GCK, GDNF, GFAP, GH1, GKN1, GLRA1, GLRA3, GLS2, GLUL, GNAQ, GNE, GNL3, GOLGA3, GP6, GPR15, GPR17, GTF2B, GZMA, HCFC1, HDAC1, HECTD1,
HIF1A, HLA-B, HLA-G, HMGA2, HMGB1, HOXB7, HP, HSPA2, ICAM1, ID1, ID2, IFT74, IFT81, IGFBP3, IL1A, IL1B, IL2, IL2RA, IL4, IL5, IL6, IPO5, IRF3, ITGB1, JAK2,
JUN, KAT2B, KAT5, KCMF1, KCND3, KCNMB4, KIN, KLF1, KLF15, KLF9, LGALS3, LGMN, LILRA4, LPAR1, LRRK2, LTF, LY96, M6PR, MAF, MAOA, MAP3K12, MAPK8, MBL2, MBP, MCAM,
MEN1, MIR145, MIR196A1, MIR196A2, MITF, MMP1, MMP2, MMP3, MOBP, MPO, MSH6, MUTYH, MXD1, MYC, MYF5, MYF6, MYOD1, NANOG, NCF1C, NCF2, NCR1, NEDD8, NEUROD1, NEUROD6, NEUROG1,
NEUROG3, NEWENTRY, NF2, NFKB1, NLRP3, NOD1, NOTCH1, NR0B2, NR2C2, NRP2, NSD1, NTRK2, OGG1, OMD, OPTN, ORAI1, PADI2, PAK1, PAPPA, PCSK5, PCSK9, PIAS1, PIK3CG, PIN1, PIN4,
PLA2G4A, PLAU, PLAUR, PLD2, PLP1, PML, PMVK, POSTN, PPARG, PPBP, PPP1R15A, PPP2R5D, PRG2, PRKCA, PRMT5, PRMT6, PROC, PROK1, PRPF3, PRSS3, PRSS8, PTGS2, PTH1R, PTHLH, PTPRZ1,
PTTG1, QKI, RAD9A, RB1, RBBP5, RCAN1, REG4, RELA, RHOG, RHOQ, RIPK2, RNASE1, RP9, RPL7, RPS3, RUNX2, SAA1, SCG2, SCGN, SEC23IP, SERPINA1, SERPINA10, SERPIND1, SERPINE1, SIAH1,
SIK1, SLC15A1, SLC25A29, SLC46A1, SLC6A4, SLC9A1, SLC9A6, SOD1, SOST, SP1, SP2, SPHK1, SPI1, STAT3, STIM1, STMN1, SULF1, SUMO2, TCF23, TCF3, TF, TGFB1, TIMP3, TOLLIP, TOP1,
TP53, TPH1, TPH2, TPM1, TPPP, TRPA1, TRRAP, TTR, TWIST1, TXNDC5, UBR5, USB1, USF1, UTP20, VCAN, VDAC1, VEGFA, VTN, ZG16, ZG16B
